# Pleural effusion disorder

Organism: Homo sapiens
Source: Enrichr library DisGeNET
Set type: genes associated with a disease
Resource: https://www.disgenet.org

Genes (106):
- LOC105369230
- CD44 (CD44 molecule (IN blood group))
- EGFR (epidermal growth factor receptor)
- CALR (calreticulin)
- MIR126 (microRNA 126)
- MTAP (methylthioadenosine phosphorylase)
- HSD11B1 (hydroxysteroid 11-beta dehydrogenase 1)
- SHOX2 (SHOX homeobox 2)
- FHIT (fragile histidine triad diadenosine triphosphatase)
- PLG (plasminogen)
- IL6 (interleukin 6)
- DAP (death associated protein)
- SIAH2 (siah E3 ubiquitin protein ligase 2)
- ALK (ALK receptor tyrosine kinase)
- FAS (Fas cell surface death receptor)
- RIMS2 (regulating synaptic membrane exocytosis 2)
- SLC4A9 (solute carrier family 4 member 9)
- NCAPG2 (non-SMC condensin II complex subunit G2)
- FCGR3B (Fc gamma receptor IIIb)
- MICA (MHC class I polypeptide-related sequence A)
- IGFBP2 (insulin like growth factor binding protein 2)
- LDHA (lactate dehydrogenase A)
- KMT2D (lysine methyltransferase 2D)
- FSHR (follicle stimulating hormone receptor)
- SFTPA1 (surfactant protein A1)
- SFTPA2 (surfactant protein A2)
- GADL1 (GAD like acidic amino acid decarboxylase 1)
- FGF4 (fibroblast growth factor 4)
- IGF1 (insulin like growth factor 1)
- NKX2-1 (NK2 homeobox 1)
- MUC5AC (mucin 5AC, oligomeric mucus/gel-forming)
- PRSS1 (serine protease 1)
- ENO2 (enolase 2)
- SEPTIN9
- FCGR3A (Fc gamma receptor IIIa)
- AZIN2 (antizyme inhibitor 2)
- MUC2 (mucin 2, oligomeric mucus/gel-forming)
- BNIP3L (BCL2 interacting protein 3 like)
- INTS2 (integrator complex subunit 2)
- SPP1 (secreted phosphoprotein 1)
- DVL3 (dishevelled segment polarity protein 3)
- ISG20 (interferon stimulated exonuclease gene 20)
- LALBA (lactalbumin alpha)
- ANOS1 (anosmin 1)
- CCL8 (C-C motif chemokine ligand 8)
- TNF (tumor necrosis factor)
- ROMO1 (reactive oxygen species modulator 1)
- TRIM21 (tripartite motif containing 21)
- TIMP1 (TIMP metallopeptidase inhibitor 1)
- BLTP1 (bridge-like lipid transfer protein family member 1)
- TNFRSF8 (TNF receptor superfamily member 8)
- KPNA2 (karyopherin subunit alpha 2)
- ITK (IL2 inducible T cell kinase)
- MMP9 (matrix metallopeptidase 9)
- TP53 (tumor protein p53)
- FBRS (fibrosin)
- HFE (homeostatic iron regulator)
- CXCR3 (C-X-C motif chemokine receptor 3)
- CCL2 (C-C motif chemokine ligand 2)
- FBXO8 (F-box protein 8)
- CCL17 (C-C motif chemokine ligand 17)
- SPINK1 (serine peptidase inhibitor Kazal type 1)
- NCAM1 (neural cell adhesion molecule 1)
- TAPT1 (transmembrane anterior posterior transformation 1)
- IL2 (interleukin 2)
- WIF1 (Wnt inhibitory factor 1)
- HLA-DRB1 (major histocompatibility complex, class II, DR beta 1)
- CCR5 (C-C motif chemokine receptor 5)
- MIR198 (microRNA 198)
- FOXO3 (forkhead box O3)
- S100A6 (S100 calcium binding protein A6)
- CDKN2A (cyclin dependent kinase inhibitor 2A)
- LUM (lumican)
- EGF (epidermal growth factor)
- SLC22A3 (solute carrier family 22 member 3)
- HGF (hepatocyte growth factor)
- IL5 (interleukin 5)
- TERT (telomerase reverse transcriptase)
- IFNB1 (interferon beta 1)
- MT1JP (metallothionein 1J, pseudogene)
- ACE (angiotensin I converting enzyme)
- IL10 (interleukin 10)
- CD58 (CD58 molecule)
- SLC2A1 (solute carrier family 2 member 1)
- IL12A (interleukin 12A)
- NLRP3 (NLR family pyrin domain containing 3)
- ALOX5 (arachidonate 5-lipoxygenase)
- LBR (lamin B receptor)
- CCBE1 (collagen and calcium binding EGF domains 1)
- GRP (gastrin releasing peptide)
- MKKS (MKKS centrosomal shuttling protein)
- MYO18B (myosin XVIIIB)
- FSTL1 (follistatin like 1)
- CEACAM5 (CEA cell adhesion molecule 5)
- KRAS (KRas proto-oncogene, GTPase)
- HSD11B2 (hydroxysteroid 11-beta dehydrogenase 2)
- CD24 (CD24 molecule)
- VEGFA (vascular endothelial growth factor A)
- MMP2 (matrix metallopeptidase 2)
- CTNND2 (catenin delta 2)
- IL2RA (interleukin 2 receptor subunit alpha)
- SCGB2A2 (secretoglobin family 2A member 2)
- FGF2 (fibroblast growth factor 2)
- CA9 (carbonic anhydrase 9)
- MUC1 (mucin 1, cell surface associated)
- CXCL8 (C-X-C motif chemokine ligand 8)
